Compound: N-phenylanthranilic acid
Species: Homo sapiens
Database: DSigDB
Evidence: PubChem bioassay activity

Targets (4):
- CYP1A2 (cytochrome P450 family 1 subfamily A member 2)
- EHMT2 (euchromatic histone lysine methyltransferase 2): Potency 12.5893 uM; Potency 23.7781 uM; Potency 50.1187 uM
- GFER (growth factor, augmenter of liver regeneration)
- TDP1 (tyrosyl-DNA phosphodiesterase 1): Potency 20.5962 uM
